# Vascular endothelial cells, Stomach

Organism: Homo sapiens
Source: ScType database
Tissue: Stomach

Expressed markers (15):
- A2M (alpha-2-macroglobulin)
- APLNR (apelin receptor)
- ARHGEF15 (Rho guanine nucleotide exchange factor 15)
- CCM2L (CCM2 like scaffold protein)
- CLEC14A (C-type lectin domain containing 14A)
- FLT1 (fms related receptor tyrosine kinase 1)
- GALNT15 (polypeptide N-acetylgalactosaminyltransferase 15)
- GPIHBP1 (glycosylphosphatidylinositol anchored high density lipoprotein binding protein 1)
- MADCAM1 (mucosal vascular addressin cell adhesion molecule 1)
- MEOX1 (mesenchyme homeobox 1)
- PCDH12 (protocadherin 12)
- PLVAP (plasmalemma vesicle associated protein)
- PRND (prion like protein doppel)
- RP4-601K24.1
- SELE (selectin E)
